Organism: Rattus norvegicus
Source: Gene Ontology annotations
Aspect: biological process
Evidence codes: ISS sequence or structural similarity

Genes annotated directly: involved in, ISS (4):
Cand1 Notch1 Ppp1r12a Timp1

Further genes annotated to more specific terms (39):
Adarb1 Akap5 Apc Arfgef1 Arl2 Atp5if1 Banf1 Cdk5rap1 Cdk5rap3 Ceacam1 Chp1 Dab2ip Dnaja1 Ecm1 Eppin Errfi1 Fetub Gskip Lyn Mad2l2 Mapk8ip1 Midn Mt3 Pdcd4 Plin5
Plxnb3 Ppia Ppial4d Ptprc Rb1 Rgs14 Sh3bp4 Smr3b Srcin1 Thy1 Tmed2 Trib3 Zfp36 Zgpat

GO term: negative regulation of catalytic activity
Any process that stops or reduces the activity of an enzyme.
Identifier: GO:0043086
Synonyms: down regulation of enzyme activity; down-regulation of enzyme activity; down-regulation of metalloenzyme activity; downregulation of enzyme activity; negative regulation of enzyme activity
Parent terms: is a negative regulation of molecular function; is a regulation of catalytic activity
Child terms with annotated genes: negative regulation of adenylate cyclase activity (1); negative regulation of protein ADP-ribosylation (1); negative regulation of kinase activity (22); negative regulation of hydrolase activity (14); negative regulation of oxidoreductase activity (1); negative regulation of ubiquitin-protein transferase activity (1); negative regulation of polynucleotide adenylyltransferase activity (1)
